Set: DNAJC18
Species: Homo sapiens
Database: Enrichr library BioPlex 2017
Set type: proteins that physically interact with the named protein or belong to its complex
Resource: http://bioplex.hms.harvard.edu/

Genes (17):
ADGRG5, CHRNA9, CHRND, CHST6, FSHR, GABRA6, GABRD, GABRG2, IL27RA, KCNA5, KCNS3, LRRN2, NMUR2, PCDHAC1, PTGIR, TMPRSS3, ZNRF4
